Gene list: negative regulation of transmembrane transport
Species: Homo sapiens
Database: Harmonizome dataset GO Biological Process Annotations 2023
Description: Any process that stops, prevents, or reduces the frequency, rate or extent of the directed movement of a solute from one side of a membrane to the other. (Gene Ontology, GO_0034763)
Link: http://amigo.geneontology.org/amigo/term/GO_0034763
Set type: biological process
Association: gene-biological process associations from curated gene annotations
Measurement: association by literature curation

Genes (11):
- INPP5K (inositol polyphosphate-5-phosphatase K)
- IL1B (interleukin 1 beta)
- ARL6IP5 (ARF like GTPase 6 interacting protein 5)
- CTTNBP2NL (CTTNBP2 N-terminal like)
- IRS2 (insulin receptor substrate 2)
- PRKCB (protein kinase C beta)
- AKT2 (AKT serine/threonine kinase 2)
- OAZ3 (ornithine decarboxylase antizyme 3)
- DDI2 (DDI proteasomal shuttling factor 2)
- AKT1 (AKT serine/threonine kinase 1)
- THBS1 (thrombospondin 1)
